Organism: Saccharomyces cerevisiae S288C
Source: Gene Ontology annotations
Aspect: molecular function
Evidence codes: IBA biological aspect of ancestor; IEA electronic annotation; IMP mutant phenotype; RCA reviewed computational analysis

Genes annotated directly (1):
- URA4: enables, IMP PMID:2897615; IMP PMID:4550660; IEA; IBA; 4 more

GO term: dihydroorotase activity
Catalysis of the reaction: (S)-dihydroorotate + H2O = N-carbamoyl-L-aspartate + H+.
Identifier: GO:0004151
Parent terms: is a hydrolase activity, acting on carbon-nitrogen (but not peptide) bonds, in cyclic amides
